Organism: Homo sapiens
Source: miEAA, NPInter mature

microRNAs (1):
- hsa-miR-25-3p

microRNA set: CTSE
